Organism: Homo sapiens
Source: miEAA, miRPathDB GO Biological process mature

microRNAs (1):
- hsa-miR-149-5p

microRNA set: metaphase plate congression
